Organism: Homo sapiens
Source: ChEA3, Enrichr query co-occurrence library
Content: the 300 genes that most often appear with the factor in gene lists submitted for enrichment analysis

Co-occurring genes (299):
NCOA3 LCOR MDM4 NBEAL1 CHD6 DDR2 NFAT5 ELK4 PDPK1 HHAT ZBTB20 TNRC6B LPP TRAF3 BHLHE40 TAOK1 SRCAP EGR1 CEP350 TET2 DST BTG2 POU2F1 AURKB LRIG1
CLOCK DLEC1 TXNIP LNPEP VPS13C ARID5B REL DGKH FMO4 KLF7 PTP4A3 AHNAK INO80D UHMK1 KMT2C PXDN THBS1 BAZ2B LYST UBN2 SESN3 ZFP36L1 CTDSP2 ASH1L FOS
CDK6 HOOK3 MYO9A COLEC11 NCOA2 HOOK2 REV3L SMG1 UTRN PIGU RORA ABCA1 PHC3 MACF1 HECA ZFHX3 ATF3 BRWD3 KMT2A ABL2 WNK1 ZEB2 HOOK1 AGO2 RALGPS2
QSER1 CDKN1A PRKCSH CHD9 JMJD1C NABP1 IVNS1ABP MGAM ZNF292 INSL6 EFNA2 ZBTB41 IGF1R NAV1 PRRC2C HYCC2 MED13 REST PTPN4 NF1 CREBRF AKT3 DMTF1 KLF3 XRN1
FOXO3 TBL1XR1 PIKFYVE JUN KLHL24 SYNE2 MELTF HIPK2 PKN1 PIK3R1 RO60 AGO3 CHD7 ATXN1 RGS2 TEAD1 HIVEP2 DPYSL2 RICTOR APC TCF7L2 SGK3 MYCBP2 KLF12 N4BP2
CBL BMPR2 RC3H1 PROX1 NR2C2 SP1 MAP3K2 CCNT2 BPTF DICER1 KLF6 ITM2C RABGAP1L PSD3 ARID2 BBX FEM1C CREB1 SERPINB8 CELSR1 RFX3 CELF2 MED13L CADPS2 RREB1
LIFR IKZF2 YOD1 TINAGL1 IRS2 NEK7 TTBK2 PHIP DUSP12 MALAT1 EDEM3 FGD4 BRWD1 BIRC6 ARID1A SLC38A2 PLPPR3 FLNB NAV2 PIK3C2B CDC42BPA ARL5B CPEB4 ARHGAP5 POLR1B
VSIG2 ATRX MAP3K1 HMBOX1 PPP1R15B NFIB DDIT4 NFIA AFF1 ATM HELZ ARRDC3 IL6ST ANKRD12 ENAH HNRNPU TET3 OGT SGK1 TNS1 SKIL KDM7A AFF4 TRPS1 CFLAR
ATP2B4 PRNP STRN MEF2D CHD2 NKTR BRIP1 ZKSCAN8 ASPM FRYL SHPRH SACS SFT2D2 EPRS1 BACH2 CCND2 ARID4A VEGFA SOX4 TSC22D2 GABPB1 NSD1 CD55 NR3C1 JUNB
ITGB8 ASXL2 DMXL1 CCND1 ZBTB38 NIPBL NHLRC2 FN1 GLUL FZD9 PHF3 FRY PTCH1 HIPK3 PIK3C2A AHR EP300 UBXN7 PTAR1 DYRK2 ZNF148 ANKRD44 PAG1 ERBIN PBX1
ZBTB10 HERC1 MINDY2 TET1 PCMTD1 FOXN3 JARID2 SLC7A11 TTC14 RBPJ GTF2A1 DENND1B RASAL2 NIN JMY ATOSA KIF21B RC3H2 BMP2K NLRP6 CCDC88A SPAG9 HIVEP1 TANC2 PTEN
RNF213 ZBTB44 CAMSAP2 ITGAV BCL2L11 PRDM1 ROCK2 SPATA13 MYC KLF9 TIPARP SPEN ATF7IP ZBED6 ATP1B1 ZC3H6 MICAL3 LRP6 TNFAIP3 PTP4A1 TPR PFKFB3 HIP1 SBNO1

Transcription factor: ZBTB37 (zinc finger and BTB domain containing 37)
